# exocytic insertion of neurotransmitter receptor to postsynaptic membrane

Organism: Mus musculus
Source: Gene Ontology annotations
Aspect: biological process
Evidence codes: EXP inferred from experiment; IBA biological aspect of ancestor; IDA direct assay; IEP expression pattern; IMP mutant phenotype; ISO sequence orthology

The exocytic fusion of neurotransmitter receptor containing vesicles with the postsynaptic membrane resulting in the integration of NT receptors, enabling them to participate in neurotransmitter reception. This process includes tethering and docking steps that prepare vesicles for fusion.

Genes annotated directly (7):
- Exoc4 (exocyst complex component 4): involved in, IDA PMID:12738960
- Sacm1l (SAC1 suppressor of actin mutations 1-like (yeast)): involved in, IDA (occurs in glutamatergic synapse; occurs in cerebral cortex) PMID:32931550; IMP (occurs in glutamatergic synapse; occurs in cerebral cortex) PMID:32931550
- Snap23 (synaptosomal-associated protein 23): involved in, ISO
- Snap47 (synaptosomal-associated protein, 47): involved in, IDA (occurs in glutamatergic synapse; occurs in hippocampal formation) PMID:23395379; IMP (occurs in glutamatergic synapse; occurs in hippocampal formation) PMID:23395379
- Stx3 (syntaxin 3): involved in, EXP (occurs in Schaffer collateral - CA1 synapse) PMID:23395379; EXP (occurs in glutamatergic synapse; occurs in hippocampal formation) PMID:23395379; IDA (occurs in Schaffer collateral - CA1 synapse) PMID:23395379; IDA (occurs in glutamatergic synapse; occurs in hippocampal formation) PMID:23395379; 5 more
- Stx4a (syntaxin 4A (placental)): involved in, ISO
- Vamp2 (vesicle-associated membrane protein 2): involved in, IDA (occurs in glutamatergic synapse; occurs in hippocampal formation) PMID:23395379; IMP (occurs in glutamatergic synapse; occurs in hippocampal formation) PMID:23395379

Identifier: GO:0098967
Parent terms: is a exocytosis; is a regulation of postsynaptic membrane neurotransmitter receptor levels; part of neurotransmitter receptor transport to postsynaptic membrane
